Organism: Homo sapiens
Source: Enrichr library ENCODE TF ChIP-seq 2015
Set type: target genes near binding peaks of a transcription factor in ChIP experiments
Resource: http://genome.ucsc.edu/ENCODE/downloads.html

Genes (1490):
AAGAB, AARS2, ABCA17P, ABCC10, ABHD13, ABRAXAS2, ACBD5, ACCS, ACKR3, ACOT13, ACOX3, ACSF3, ACTL6A, ACTR6, ADAM17, ADAM22, ADAR, ADAT2, ADCK5, ADO, ADPRM, ADPRS, ADSL, AEBP2, AFF1,
AFF3, AFG2B, AFTPH, AGFG1, AGGF1, AGK, AGO3, AGPS, AHI1, AKAP8L, AKR1A1, ALG10, ALG3, ALG5, ALKBH3, ALPK1, AMACR, AMDHD2, AMN1, AMZ2P1, ANAPC13, ANAPC16, ANKRD13C, ANKRD13C-DT, ANKRD39,
ANKRD52, ANO8, ANP32B, ANTKMT, ANTXR2, AP1AR, AP1B1, AP2A2, AP2S1, AP4B1, AP5S1, APBB1IP, API5, APMAP, APOO, APPL2, APRT, AQR, ARB2A, ARF4, ARFIP1, ARFRP1, ARL14EP, ARL5A, ARL8B,
ARMC1, ARMC5, ARPP19, ARV1, ASB6, ATAD1, ATF7IP, ATG16L1, ATL3, ATN1, ATP10D, ATP13A1, ATP5F1D, ATP5IF1, ATP5MF, ATP5MF-PTCD1, ATP5MJ, ATP5MK, ATP6V0A2, ATP6V1G2, ATPAF1, ATPAF2, ATRN, ATXN3, B3GLCT,
B4GALT7, BANK1, BATF, BAX, BBS1, BBX, BCL2L13, BECN1, BFAR, BICRA, BIRC5, BIVM, BLMH, BLNK, BLOC1S1, BLOC1S1-RDH5, BMS1P4, BOLA1, BOLA3, BOLA3-DT, BPGM, BPNT1, BRCA1, BRF2, BRWD1,
BTF3, BTRC, BUB1B, BUD31, BYSL, C12orf43, C17orf75, C19orf48P, C1orf220, C1orf35, C2CD3, C2CD5, C5orf15, C6orf120, C6orf52, C6orf62, C6orf89, C7orf25, C8orf33, C8orf76, C9orf72, CAB39L, CABIN1, CACTIN, CACYBP,
CAGE1, CALCRL, CALM1, CALM2, CALR3, CAMLG, CASC3, CCDC117, CCDC121, CCDC13, CCDC137, CCDC150, CCDC152, CCDC157, CCDC163, CCDC191, CCDC25, CCDC34, CCDC57, CCDC6, CCDC7, CCDC77, CCDC88A, CCDC88B, CCDC97,
CCL5, CCR1, CCT4, CD274, CD28, CD38, CD55, CD68, CD69, CD86, CDC123, CDC26, CDC42SE1, CDC42SE2, CDC73, CDCA5, CDK12, CDK5RAP1, CDK5RAP3, CDK6, CDKAL1, CDPF1, CDS2, CEBPZ, CELF1,
CENPH, CENPK, CENPL, CENPO, CENPW, CEP120, CEP135, CEP19, CEP192, CEP83, CERCAM, CES2, CFAP20, CFAP298, CFAP68, CFAP69, CGGBP1, CHAMP1, CHCHD2, CHCHD5, CHCHD7, CHD2, CHD8, CHD9, CIAO1,
CIAO2B, CIAO3, CIB2, CIP2A, CITED2, CKLF, CKLF-CMTM1, CLCN7, CLDND1, CLEC17A, CLEC2D, CLNK, CLNS1A, CLPP, CLTA, CMTM3, CNBP, CNOT2, CNOT4, CNTD1, COA1, COA5, COA6, COASY, COG2,
COG8, COIL, COMMD2, COMMD4, COMMD9, COMTD1, COPS2, COPS3, COPS4, COPS7B, COPS9, COQ10B, COQ5, COX10, COX16, COX6B1, COX7C, CPEB3, CPSF1, CPSF6, CRBN, CRLF2, CSNK1A1, CSPP1, CSRNP2,
CSTF2, CSTF2T, CSTPP1, CTDSPL2, CTNNB1, CTR9, CTU1, CUEDC2, CUL7, CUL9, CXCR3, CXorf58, CYB561D1, CYB561D2, CYCS, CYP4V2, CYRIB, DARS2, DBF4B, DBI, DCDC1, DCP1A, DCP1B, DCPH1, DCTN5,
DCUN1D2, DCUN1D5, DDB1, DDX18, DDX20, DDX21, DDX23, DDX46, DDX47, DDX55, DDX59, DECR1, DEF6, DEF8, DENND1A, DENND6B, DEPDC5, DESI2, DET1, DFFA, DHRS1, DHRS13, DHX33, DHX38, DHX40,
DHX8, DIAPH1, DICER1-AS1, DIMT1, DLST, DMAC1, DMAP1, DMTF1, DNAJB1, DNAJB14, DNAJB2, DNAJC1, DNAJC11, DNAJC16, DNAJC17, DNAJC2, DNAJC24, DNAJC9, DNLZ, DNMT3A, DNTTIP2, DOP1A, DPAGT1, DPH7, DPM3,
DPY19L4, DQX1, DRC2, DRG2, DROSHA, DSCC1, DSTYK, DTYMK, DUS1L, DYNC2I2, DYNLT2, EBI3, ECE2, ECHDC2, EDC4, EDEM3, EEF1AKMT2, EFCAB7, EHD1, EI24, EID1, EID3, EIF1AD, EIF1B, EIF2B1,
EIF2B3, EIF2B4, EIF2D, EIF2S1, EIF3G, EIF3M, EIF4A2, EIF6, ELAC1, ELAC2, ELL3, ELOC, ELOVL6, EMC4, EME2, EMG1, ENTREP3, EOLA1, EOLA2, EP400, EPCIP-AS1, EPN1, EPRS1, ERAP1, ERBB2,
ERCC1, ERCC3, ERCC6L2, ERI1, ERMARD, ERP44, ESYT2, ETV3, EWSR1, EXD2, EXD3, EXO5, EXOC2, EXOSC3, EXOSC6, EZR, FAM111A, FAM162A, FAM221A, FAM227B, FAM76B, FANCM, FARS2, FASTK, FASTKD5,
FBF1, FBXL9P, FBXO22, FBXO28, FBXO34, FBXO43, FBXO46, FBXW11, FBXW8, FCRL4, FCRLA, FGD6, FGF9, FGFR1OP2, FIBP, FIGNL1, FITM2, FLJ33065, FLJ40852, FLT3LG, FMNL3, FOXRED2, FRA10AC1, FRG1, FTO,
FUCA1, GADD45A, GADD45GIP1, GAR1, GATAD1, GATB, GATC, GBP4, GEMIN7, GFER, GFM1, GFM2, GGACT, GGT7, GHRL, GID4, GIN1, GLI4, GLMN, GLOD4, GLYCTK, GMFB, GNL3, GNPTG, GOLIM4,
GORAB, GOSR1, GOT2, GPALPP1, GPAT4, GPATCH3, GPATCH4, GPBP1, GPHRB, GRPEL2, GSTCD, GSTO2, GTF2B, GTF2H1, GTF3C3, GTPBP10, GTPBP4, GTPBP8, GTSE1-DT, GUSBP1, GUSBP4, GXYLT1, H2AC25, H2AC7, H2BC11,
H2BC13, H2BC18, H2BC4, H3C4, H6PD, HBS1L, HDAC1, HDAC8, HEMK1, HERPUD2, HEXA-AS1, HIBADH, HIF1A, HIF1AN, HIKESHI, HILPDA, HIPK1, HMGXB3, HNRNPA1L2, HNRNPLL, HNRNPU, HNRNPUL2, HNRNPUL2-BSCL2, HPF1, HPS1,
HPS4, HPS5, HROB, HSF2BP, IARS1, IDE, IDH3B, IFI16, IFIT1, IFRD2, IFT38, IFT46, IFT56, IGFLR1, IGHMBP2, IK, IL10RB, IL12A, IL2RB, IL2RG, INO80B, INO80B-WBP1, INPP5D, INTS1, INTS10,
INTS12, INTS13, INTS5, IPO13, IPO4, IPO9, IPPK, IQCB1, IRAK4, ITFG1, ITGB3BP, ITGB7, ITPR1, IWS1, JMJD4, JRK, KANSL3, KARS1, KAT2B, KATNBL1, KBTBD4, KBTBD6, KBTBD7, KCTD18, KCTD21,
KCTD5, KCTD6, KDM1A, KDM3B, KDM4C, KDM5B, KHDC4, KIAA0586, KIAA0753, KIAA0825, KIAA1143, KIAA1191, KIF15, KLHDC1, KLHDC2, KLHL11, KLHL6, KRAS, KRR1, KSR1, KXD1, LAMP1, LARP4, LARS1, LCK,
LEMD2, LEMD3, LETM1, LIG4, LIMK2, LIN7C, LINC00240, LINC01547, LMBRD2, LMNB1, LNPK, LOC100128398, LOC100129716, LOC100130691, LOC100131067, LOC100131564, LOC100132774, LOC100268168, LOC100270746, LOC100271836, LOC100272217, LOC100272228, LOC100289230, LOC100289361, LOC100505676,
LOC100505826, LOC100506083, LOC100506804, LOC100506810, LOC100506866, LOC100507053, LOC100507250, LOC100507266, LOC100507501, LOC144486, LOC147727, LOC150776, LOC283104, LOC283481, LOC284385, LOC284648, LOC285456, LOC388796, LOC400950, LOC401980, LOC439994, LOC442421, LOC646626, LOC647979, LOC728613,
LONP2, LPXN, LRRC40, LRRC47, LRRC49, LRRC58, LRRC59, LRRC8C, LRRFIP2, LRRK2, LSP1, LTN1, LUC7L3, LY9, LYPLA2, LYSMD1, M6PR, MAD2L1, MAGOHB, MALSU1, MAN2C1, MAPK14, MAPK1IP1L, MAPKBP1, MARCKS,
MARK3, MARS1, MAT2A, MATR3, MBTPS2, MCAT, MCCC2, MCMBP, MCUB, MDH1, MDM4, MDP1, MED18, MED20, MED23, MED27, MED4, MEIS2, MELK, MELTF, METAP1D, METTL14, METTL18, METTL25, METTL3,
METTL9, MFAP1, MICAL3, MIF, MINDY2, MIOS, MIPEP, MIR3124, MIR3175, MIR3655, MIR3676, MIR3928, MIR4437, MIR4449, MIR4453, MIR4505, MIR4674, MIS18BP1, MITD1, MKRN2, MLF2, MMACHC, MNAT1, MND1, MOB1A,
MOB3A, MORC3, MPHOSPH10, MPLKIP, MPZL3, MRFAP1L1, MRM3, MRPL17, MRPL21, MRPL3, MRPL30, MRPL32, MRPL33, MRPL39, MRPL44, MRPL47, MRPL50, MRPL58, MRPL9, MRPS10, MRPS14, MRPS16, MRPS2, MRPS21, MRPS24,
MRPS25, MRPS27, MRPS31, MRPS35, MRPS7, MRTO4, MS4A1, MS4A7, MTERF4, MTF2, MTIF2, MTPAP, MTRES1, MTRF1, MTRF1L, MX2, MXI1, MYG1, MYLIP, N4BP2L2, NAA16, NAA20, NABP1, NABP2, NACA,
NAGK, NARS1, NBAS, NBEAL2, NCAPH, NCBP3, NCEH1, NCK1, NCOA3, NDOR1, NDST2, NDUFA1, NDUFA10, NDUFA12, NDUFA13, NDUFA2, NDUFA7, NDUFA9, NDUFAB1, NDUFAF1, NDUFAF5, NDUFAF7, NDUFB3, NDUFB6, NDUFB7,
NDUFS3, NECAP2, NEDD1, NEIL3, NELFA, NEMF, NEU3, NEURL2, NFKBIL1, NFS1, NFXL1, NFYB, NGLY1, NGRN, NHLRC1, NHLRC2, NIBAN3, NICN1, NIF3L1, NKAP, NKAPD1, NKAPP1, NLE1, NLRX1, NOA1,
NOD1, NOL12, NOL7, NOL8, NOL9, NOLC1, NOM1, NOP10, NOP58, NOSIP, NOTCH2NLA, NPC1, NPLOC4, NR2C1, NRDC, NRG2, NSMCE1, NSUN5, NT5C, NTHL1, NUBP1, NUDCD1, NUDCD3, NUDT13, NUDT9,
NUF2, NUFIP1, NUFIP2, NUP107, NUP43, NUP54, NUP85, NUP93, NVL, NXF1, OGFOD2, OMA1, OPA1, OPA3, OR2L13, ORC1, ORC3, ORC5, OSBPL11, OSBPL8, OSR2, OTUD3, OTUD7B, OVCA2, OXSM,
P2RY11, PABPC4, PACC1, PAFAH2, PALB2, PAN2, PAN3-AS1, PARL, PARP14, PARP15, PARPBP, PBRM1, PCCA, PCED1A, PCID2, PCNP, PCNX1, PDCD1LG2, PDE4A, PDLIM1, PDS5A, PDS5B, PEDS1, PEDS1-UBE2V1, PEMT,
PET117, PEX3, PFDN4, PFDN5, PFKM, PGAP3, PGBD2, PGBD4, PHB2, PHF13, PI4KB, PIGC, PIGG, PIGL, PIGY, PIH1D1, PIH1D2, PIM2, PIP4K2B, PKN3, PLEKHA8, PLEKHM3, PLK4, PLPP6, PMM2,
PMPCB, PNPT1, POFUT1, POFUT3, POGLUT2, POLD3, POLD4, POLDIP2, POLE, POLG, POLK, POLQ, POLR1F, POLR2B, POLR2C, POLR2D, POLR2J3, POLR3A, POLR3C, POLR3E, POLR3F, POMP, PPA2, PPCDC, PPCS,
PPIB, PPID, PPM1G, PPP1R12B, PPP1R8, PPP2CB, PPP2R3C, PPP3CB, PPP3CC, PPP6C, PRIMPOL, PRKAB1, PRKAB2, PRKAG1, PRKRIP1, PRMT9, PRP4K, PRPF18, PRPF31, PRPF38A, PRPF4, PRPSAP1, PRRC2C, PRSS30P, PSD4,
PSMB1, PSMB10, PSMB4, PSMB7, PSMB8, PSMC1, PSMC5, PSMD12, PSMD13, PSMD3, PSMD6, PSMD9, PSMG3-AS1, PSPH, PTAR1, PTCD1, PTDSS2, PTPN22, PTPRC, PTRH2, PTRHD1, PUM1, PUM3, PWP2, PXK,
PYM1, R3HCC1, R3HCC1L, RAB14, RABGGTA, RAC2, RACK1, RAD52, RAD54L, RANBP10, RANBP2, RAP2C, RARS1, RARS2, RBBP6, RBBP9, RBIS, RBL1, RBM17, RBM45, RBM48, RC3H2, REEP5, RELT, REPS1,
RER1, RERE, REXO4, RFC3, RFESD, RFXANK, RHOT2, RIF1, RIGI, RILP, RINT1, RIOK1, RLIM, RMND1, RNASEH2A, RNF113A, RNF114, RNF123, RNF138, RNF185, RNF19A, RNF216, RNF25, RNF4, RNU11,
RNU4ATAC, ROMO1, RPA1, RPA2, RPAP2, RPL10A, RPL13, RPL14, RPL22, RPL26L1, RPL27, RPL30, RPL34, RPL35A, RPL36, RPL37A, RPL38, RPL4, RPL41, RPL5, RPP14, RPS10, RPS10-NUDT3, RPS11, RPS13,
RPS19, RPS20, RPS23, RPS25, RPS26, RPS27, RPS3A, RPS7, RPTOR, RRM1, RRN3, RRP15, RRP1B, RRP8, RRS1, RSAD1, RSF1, RSL24D1, RSRC1, RTF2, RUSF1, RWDD3, S100A13, SAAL1, SACK1D,
SAP30, SAR1B, SASS6, SAT1, SBDS, SBDSP1, SCAF11, SCAMP3, SCARNA2, SCNM1, SCO1, SDAD1, SDR42E1, SEC11C, SEC13, SEC22B, SEC23B, SECISBP2, SECISBP2L, SELENOK, SELPLG, SEMA6A, SEMA7A, SENP1, SERP1,
SF3A3, SF3B2, SF3B5, SFPQ, SFXN5, SGF29, SGO1, SH3GL1, SIPA1L3, SIRT1, SIRT6, SKIC3, SKP2, SLAMF7, SLC25A15, SLC25A46, SLC25A5-AS1, SLC25A6, SLC2A5, SLC30A6, SLC33A1, SLC35A1, SLC35A3, SLC35B4, SLC35E3,
SLC37A4, SLF1, SLTM, SMARCD2, SMG5, SMG8, SMIM12, SMIM26, SMIM8, SNAPC3, SNHG32, SNHG4, SNHG9, SNORA17A, SNORD25, SNRNP27, SNRPD1, SNX14, SNX17, SNX19, SNX3, SNX4, SOCS2, SPAG7, SPAG8,
SPG21, SPHK2, SPIB, SPIRE2, SPOP, SRBD1, SREK1IP1, SRF, SRP19, SRRM1, SRRM3, SRSF10, SRSF11, SS18, SSR3, SSRP1, ST20, STAP1, STAU1, STEAP1, STK36, STK38L, STK4, STOML1, STOML2,
STRADA, STRADB, STXBP3, SUGT1, SUGT1P3, SUMF1, SUMF2, SUPT5H, SURF4, SURF6, SWT1, SYP, TAB1, TACO1, TAF1, TAF11, TAF13, TAF1C, TAF2, TAGLN2, TANGO6, TANK, TAPBPL, TBC1D13, TBC1D19,
TBC1D23, TBP, TCEA1, TCP11L1, TDG, TEFM, TERF2, TERF2IP, TEX30, TFIP11, TGS1, THADA, THSD1P1, THUMPD3, THYN1, TICAM1, TIMCC, TIMM17A, TIMM17B, TIMM29, TIMMDC1, TINF2, TIPRL, TKFC, TLE3,
TLE4, TLR6, TM2D3, TM7SF3, TM9SF4, TMBIM1, TMCO1, TMED1, TMED2, TMEM101, TMEM127, TMEM129, TMEM135, TMEM150A, TMEM167B, TMEM168, TMEM18, TMEM185B, TMEM208, TMEM243, TMEM245, TMEM277P, TMEM35B, TMEM39B, TMEM41A,
TMEM79, TMX3, TNFAIP1, TNFRSF13B, TNFRSF8, TNFSF9, TOMM22, TOMM6, TOP3A, TOP3B, TOR1B, TPD52L2, TPRKB, TPST1, TRAF6, TRAK2, TRAPPC12, TRIAP1, TRIM4, TRIP11, TRIP4, TRIR, TRMT1, TRMT10C, TRMT1L,
TRMT2A, TRMT6, TRPC4AP, TSC1, TSC2, TSFM, TSN, TSNAX, TSNAX-DISC1, TSR3, TTC1, TTC14, TTC17, TTC27, TTC33, TTC4, TTPAL, TUBB4B, TUBGCP6, TUFM, TUT7, TVP23B, TXLNG, TXNIP, TXNL4A,
TXNRD1, U2AF1, UBA1, UBE2D2, UBE2J2, UBE2L3, UBE2L6, UBE2Z, UBOX5, UBQLN1, UBR2, UBR7, UBXN1, UBXN2B, UCKL1, UFSP2, UGDH, UGGT1, UHRF2, UIMC1, ULK3, UMPS, UNC45A, UNC50, URB2,
URGCP, URM1, USO1, USP16, USP24, USP30, USP39, USP45, USP8, UTP11, UTP3, VCPIP1, VIPAS39, VIRMA, VMP1, VPS13B, VPS25, VPS29, VPS33A, VPS33B, VPS35L, VPS37B, VPS4A, VPS51, VPS53,
VPS72, VTI1A, VTI1B, VTRNA1-1, VTRNA1-2, VTRNA1-3, VWA8, WAC, WASL, WDFY1, WDPCP, WDR24, WDR27, WDR31, WDR33, WDR55, WDR89, WRNIP1, WSB1, XPOT, XRRA1, XTBD1, XYLB, YAE1, YDJC,
YTHDC2, ZBED8L, ZBTB1, ZBTB11, ZC3H10, ZC3H12D, ZC3H13, ZC3HC1, ZCCHC9, ZDHHC21, ZDHHC4, ZDHHC5, ZFYVE1, ZFYVE26, ZKSCAN1, ZKSCAN8, ZMYM1, ZNF121, ZNF138, ZNF148, ZNF16, ZNF169, ZNF174, ZNF180, ZNF197,
ZNF202, ZNF212, ZNF224, ZNF226, ZNF227, ZNF23, ZNF25, ZNF268, ZNF292, ZNF3, ZNF331, ZNF337, ZNF35, ZNF350, ZNF354A, ZNF354B, ZNF37BP, ZNF397, ZNF408, ZNF410, ZNF417, ZNF438, ZNF451, ZNF461, ZNF473,
ZNF485, ZNF490, ZNF501, ZNF517, ZNF548, ZNF549, ZNF554, ZNF569, ZNF571, ZNF572, ZNF580, ZNF586, ZNF594, ZNF605, ZNF619, ZNF621, ZNF644, ZNF649, ZNF669, ZNF696, ZNF7, ZNF767P, ZNF770, ZNF783, ZNF785,
ZNF791, ZNF837, ZNF846, ZNF862, ZNF92, ZNHIT2, ZPBP, ZRANB2, ZSCAN12, ZSCAN16, ZSCAN20, ZSCAN21, ZSCAN30, ZSCAN9, ZW10

Set: BCLAF1 GM12878 hg19
